OCIAML5_HAEMATOPOIETIC_AND_LYMPHOID_TISSUE
Homo sapiens, Harmonizome dataset CCLE Cell Line Proteomics

Acute Myeloid Leukemia cell line (Cancer Cell Line Encyclopedia)

Link: https://depmap.org/portal/cell_line/OCIAML5_HAEMATOPOIETIC_AND_LYMPHOID_TISSUE
Set type: cell line
Association: gene-cell line associations by differential expression of genes across cell lines
Measurement: protein expression by mass spectrometry

Genes (317):
B3GAT3, ACE, P3H2, SCN11A, LMBRD2, DGAT1, C1orf122, HRAS, AMOTL2, PVR, CALD1, STRN3, KIAA0319L, PLEKHA7, MMP1, CHST14, CBX4, HSPA8, RAB11A, SLC12A6, LAMB2, FZD2, TAPT1, MOCS1, ZNF91,
LRIG2, MARCKS, RFFL, MAGEA8, FBLIM1, VEGFA, ZC3H7B, SEMA3C, GNG5, IQCB1, TAOK2, SYNJ2BP, RO60, S100A6, PEAK1, TMEM38B, SMIM12, SPANXB1, AKIRIN2, CA12, ATF6B, UIMC1, EPHA6, LSM3, GRAMD1A,
GTSF1, CENPE, MRPL39, TANGO6, CAND1, DNPEP, TXNL4A, IQSEC2, CSNK1G1, CDR2, S100A11, KRT7, SRRM2, YIPF5, RHOB, DST, RAB1B, EFHD2, REPS1, COX7A2L, ALMS1, COQ10B, MOB1B, PARVB, ZNF609,
CEP85, CENPK, AKR7A3, ADAT1, KLRG2, LRIG3, RRP1, TRAM1, PAPSS1, POU3F3, ELF1, DAP, PCNX3, PIP4K2C, XPNPEP1, GALNT6, MINPP1, CEACAM5, MMADHC, HSPBAP1, B3GNT2, TIMP3, CALCOCO2, ZFHX4, CLDN3,
HSPA12A, BTN2A1, ATP6AP1, DGUOK, FGFBP1, REEP5, PFDN2, ZNRF1, UCHL5, SDHA, NIP7, TNPO3, SSR4, NAV1, SOX13, TRIP10, SF3B4, RAB7A, TMLHE, NECTIN2, UBE2NL, MAPK14, EPB41L4B, PTPN1, EHD2,
ETV6, KIF18A, OPTN, AGO1, CD82, CAVIN1, GOLGA4, PI3, TMEM184C, TRIP11, SLC25A22, PTCD2, QSOX2, SNX4, BCAR1, ACLY, MCUR1, KHSRP, KRAS, ULBP1, GDE1, EPRS1, GLO1, TEX264, CDC20,
ECE1, NT5C3A, KMT2E, PFKP, PHF20, NOM1, PCBD1, NOL3, PAIP2, UBTD1, RAB17, HERPUD1, PLEKHA3, GNG4, S100A10, ITGBL1, RNF6, SEZ6L2, SLC1A5, COPZ2, CCN1, SRC, ELP1, ECT2, SUZ12,
GOLGA2, FGD4, DOCK1, DLG5, KDELR3, HIRA, DNAJC11, NKAPD1, ULBP3, PLBD1, CLCN6, NACA4P, NDUFB3, NHS, SRP19, DSTN, MECP2, VPS26B, MZT2A, ZCRB1, MISO1, MECR, RBM22, SPDL1, NOVA1,
ROCK2, KIFC3, POLR2L, WDR33, CCDC43, C17orf75, ZC3H6, MTFP1, SAV1, ZDHHC3, BST1, IFFO1, LMAN1, MAP4K4, GSS, COA3, PPIG, SELENOS, GHITM, DNAJC24, NOP56, ALKBH6, MTA2, GDI1, TAF6,
FLCN, CIRBP, PLXNA3, MPHOSPH9, UBL7, SGTA, ARHGEF16, BPHL, SON, PAWR, AP4M1, AP2S1, UGT8, CTIF, COLEC12, CERS2, CAVIN2, MPRIP, ITCH, HPS3, ACP5, FRAS1, RAB33B, FDFT1, PRDX3,
SLC25A16, GOSR2, RALGAPA2, LAMB1, RDH11, ATN1, TAX1BP3, HIF1AN, NUP155, TRIM33, MRE11, SEPTIN9, UQCC6, GFOD1, CIP2A, SUGT1, KIF3A, B4GALT1, KLC1, TBC1D1, SIRAL2, NSUN6, KIF13B, TMEM68, SLC25A1,
SPTLC1, CDKL5, GLS, ASPH, SULT1A3, ARHGAP42, MGRN1, NDUFA5, UBXN1, DDX27, NUDT2, CYRIB, CHD4, TP63, ISOC2, PPP4R1, VPS54, KIF5A, YBEY, DKC1, TIMM23, SLC16A2, SFT2D2, PNN, BOP1,
GIT1, GAP43, CHMP2A, NOP14, DBT, FOXJ3, TOR1AIP2, NIPSNAP1, DHRS1, PPT1, ANO6, PIAS1, CMTM7, PDCL3, MYORG, RLIM, RPUSD2
